Organism: Homo sapiens
Source: Harmonizome dataset HMDB Metabolites of Enzymes
Set type: metabolite
Association: protein-metabolite associations by manual literature curation
Measurement: association by literature curation

Genes (120):
- CDC42BPB (CDC42 binding protein kinase beta)
- CDS1 (CDP-diacylglycerol synthase 1)
- DGKI (diacylglycerol kinase iota)
- LPL (lipoprotein lipase)
- PNLIP (pancreatic lipase)
- DGKG (diacylglycerol kinase gamma)
- AWAT1 (acyl-CoA wax alcohol acyltransferase 1)
- PRKCA (protein kinase C alpha)
- PRKCI (protein kinase C iota)
- PRKD3 (protein kinase D3)
- PRKCH (protein kinase C eta)
- RACGAP1 (Rac GTPase activating protein 1)
- RASGRP4 (RAS guanyl releasing protein 4)
- PLCZ1 (phospholipase C zeta 1)
- DAGLA (diacylglycerol lipase alpha)
- DGKA (diacylglycerol kinase alpha)
- CDS2 (CDP-diacylglycerol synthase 2)
- CHN1 (chimerin 1)
- CHN2 (chimerin 2)
- VAV3 (vav guanine nucleotide exchange factor 3)
- DEF8 (differentially expressed in FDCP 8 homolog)
- LIPG (lipase G, endothelial type)
- PLCH1 (phospholipase C eta 1)
- STAC (SH3 and cysteine rich domain)
- PLCB2 (phospholipase C beta 2)
- MOGAT1 (monoacylglycerol O-acyltransferase 1)
- PLCB4 (phospholipase C beta 4)
- DGKZ (diacylglycerol kinase zeta)
- PRKCB (protein kinase C beta)
- PDZD8 (PDZ domain containing 8)
- UNC13C (unc-13 homolog C)
- DGAT2L6 (diacylglycerol O-acyltransferase 2 like 6)
- DAGLB (diacylglycerol lipase beta)
- DGKE (diacylglycerol kinase epsilon)
- RASGRP3 (RAS guanyl releasing protein 3)
- VAV1 (vav guanine nucleotide exchange factor 1)
- UNC13B (unc-13 homolog B)
- TNS2 (tensin 2)
- PLCB1 (phospholipase C beta 1)
- TRPC6 (transient receptor potential cation channel subfamily C member 6)
- LIPC (lipase C, hepatic type)
- GAL3ST1 (galactose-3-O-sulfotransferase 1)
- PLEKHM3 (pleckstrin homology domain containing M3)
- PCYT1A (phosphate cytidylyltransferase 1A, choline)
- MOGAT2 (monoacylglycerol O-acyltransferase 2)
- KSR1 (kinase suppressor of ras 1)
- AKAP13 (A-kinase anchoring protein 13)
- ARAF (A-Raf proto-oncogene, serine/threonine kinase)
- ARHGEF28 (Rho guanine nucleotide exchange factor 28)
- ARHGEF2 (Rho/Rac guanine nucleotide exchange factor 2)
- PLPP2 (phospholipid phosphatase 2)
- AWAT2 (acyl-CoA wax alcohol acyltransferase 2)
- RAF1 (Raf-1 proto-oncogene, serine/threonine kinase)
- RASSF1 (Ras association domain family member 1)
- LIPE (lipase E, hormone sensitive type)
- PNLIPRP2 (pancreatic lipase related protein 2 (gene/pseudogene))
- ROCK2 (Rho associated coiled-coil containing protein kinase 2)
- RASGRP2 (RAS guanyl releasing protein 2)
- PRKCD (protein kinase C delta)
- PRKD1 (protein kinase D1)
- PRKD2 (protein kinase D2)
- CDIPT (CDP-diacylglycerol--inositol 3-phosphatidyltransferase)
- TRPC7 (transient receptor potential cation channel subfamily C member 7)
- PLCD1 (phospholipase C delta 1)
- DGKD (diacylglycerol kinase delta)
- PLCH2 (phospholipase C eta 2)
- PLCG2 (phospholipase C gamma 2)
- PLCD3 (phospholipase C delta 3)
- PLEKHM1P1 (pleckstrin homology and RUN domain containing M1 pseudogene 1)
- PRKCQ (protein kinase C theta)
- PGS1 (phosphatidylglycerophosphate synthase 1)
- RAPGEF2 (Rap guanine nucleotide exchange factor 2)
- UNC13A (unc-13 homolog A)
- DGKK (diacylglycerol kinase kappa)
- ARHGAP45 (Rho GTPase activating protein 45)
- STAC2 (SH3 and cysteine rich domain 2)
- DGKB (diacylglycerol kinase beta)
- PNLIPRP3 (pancreatic lipase related protein 3)
- PLCB3 (phospholipase C beta 3)
- PLCE1 (phospholipase C epsilon 1)
- SGMS1 (sphingomyelin synthase 1)
- PNPLA3 (patatin like domain 3, 1-acylglycerol-3-phosphate O-acyltransferase)
- PLCD4 (phospholipase C delta 4)
- PNPLA2 (patatin like domain 2, triacylglycerol lipase)
- PNPLA4 (patatin like domain 4, phospholipase and triacylglycerol lipase)
- PLCG1 (phospholipase C gamma 1)
- BRAF (B-Raf proto-oncogene, serine/threonine kinase)
- SGMS2 (sphingomyelin synthase 2)
- MOGAT3 (monoacylglycerol O-acyltransferase 3)
- KSR2 (kinase suppressor of ras 2)
- PRKCZ (protein kinase C zeta)
- ROCK1 (Rho associated coiled-coil containing protein kinase 1)
- CHPT1 (choline phosphotransferase 1)
- DGAT1 (diacylglycerol O-acyltransferase 1)
- CIT (citron rho-interacting serine/threonine kinase)
- STAC3 (SH3 and cysteine rich domain 3)
- SNTG1 (syntrophin gamma 1)
- CDC42BPA (CDC42 binding protein kinase alpha)
- DGAT2 (diacylglycerol O-acyltransferase 2)
- LIPF (lipase F, gastric type)
- MYO9A (myosin IXA)
- RASGRP1 (RAS guanyl releasing protein 1)
- PLPP1 (phospholipid phosphatase 1)
- DGKQ (diacylglycerol kinase theta)
- PRKCE (protein kinase C epsilon)
- CDC42BPG (CDC42 binding protein kinase gamma)
- TRPC3 (transient receptor potential cation channel subfamily C member 3)
- AGK (acylglycerol kinase)
- PNLIPRP1 (pancreatic lipase related protein 1)
- DGKH (diacylglycerol kinase eta)
- PLEKHM1 (pleckstrin homology and RUN domain containing M1)
- PRKCG (protein kinase C gamma)
- VAV2 (vav guanine nucleotide exchange factor 2)
- ARHGAP29 (Rho GTPase activating protein 29)
- CEL (carboxyl ester lipase)
- PLPP3 (phospholipid phosphatase 3)
- RASSF5 (Ras association domain family member 5)
- MYO9B (myosin IXB)
- PITPNM1 (phosphatidylinositol transfer protein membrane associated 1)
- GMIP (GEM interacting protein)

Set: DG(22:5(4Z,7Z,10Z,13Z,16Z)/20:5(5Z,8Z,11Z,14Z,17Z)/0:0)
Link: http://www.hmdb.ca/metabolites/HMDB07723
